Compound: PD183360
Species: Homo sapiens
Database: Probes & Drugs

Targets (11):
- HDAC1 (histone deacetylase 1): biochemical pActivity 5.98
- HDAC10 (histone deacetylase 10): biochemical pActivity 5.98
- HDAC11 (histone deacetylase 11): biochemical pActivity 5.98
- HDAC2 (histone deacetylase 2): biochemical pActivity 5.98
- HDAC3 (histone deacetylase 3): biochemical pActivity 5.98
- HDAC4 (histone deacetylase 4): biochemical pActivity 5.98
- HDAC5 (histone deacetylase 5): biochemical pActivity 5.98
- HDAC6 (histone deacetylase 6): biochemical pActivity 5.98
- HDAC7 (histone deacetylase 7): biochemical pActivity 5.98
- HDAC8 (histone deacetylase 8): biochemical pActivity 5.98
- HDAC9 (histone deacetylase 9): biochemical pActivity 5.98
